GO Biological Process GeneRIF
Organism: Danio rerio
Source: FishEnrichr
Each entry lists genes linked to the term through PubMed papers that mention both.

hif1ab, hars, yap1, noctb, nocta (tRNA metabolic process (GO:0006399))
pou5f3, rpl5a, iars1, tars1, tsen54, noctb, nocta (tRNA transcription (GO:0009304))
prok2, igf1rb, gata3, gnrh3 (telencephalon cell migration (GO:0022029))
gar1, nop10, dkc1, acd, tert, tp53 (telomere maintenance (GO:0000723))
prp, thbs4b, myod1, cyp26b1, selenon, mmp11a, mmp11b, mkxa (tendon development (GO:0035989))
cebpa, mthfd1b, cry-dash, mthfd1a, aldh1l1, dhfr (tetrahydrofolate biosynthetic process (GO:0046654))
cebpa, mthfd1b, cry-dash, mthfd1a, aldh1l1, dhfr (tetrahydrofolate metabolic process (GO:0046653))
mir126a, gata1a, myb, fli1, calr (thrombocyte differentiation (GO:0002574))
cd180, ly86, 192346, tlr2, tlr5a, sigirr, tlr5b (toll-like receptor signaling pathway (GO:0002224))
esr1, neo1a, esr2b, polr1c, znf143b, polr1d, ca15b (transcription by RNA polymerase III (GO:0006383))
gdf3, setdb2, dazl, dre-mir-430a-5, dre-mir-430b-10 (translational elongation (GO:0006414))
ccnd1, mtor, plk4, pkd2, esco2, mos (translational initiation (GO:0006413))
vegfaa, pdgfra, etsrp, pdgfrb, wwtr1, egfl7 (transmembrane receptor protein tyrosine kinase signaling pathway (GO:0007169))
tapt1b, crb2b, crb2a, stra6, crb3a (transmembrane transport (GO:0055085))
kctd13, snap25a, slc1a2b, rapsn, nsfa, uba5, ndrg4 (transmission of nerve impulse (GO:0019226))
192346, dlx4b, dlx3b, diras1a, irx4a, diras1b, plxna3, robo2 (trigeminal nerve morphogenesis (GO:0021636))
septin7b, lepa, pdx1, lepb, lepr, sox9b (type B pancreatic cell development (GO:0003323))
septin7b, neurod1, arxa, fgf1a, mnx1, pax4, sox9b (type B pancreatic cell differentiation (GO:0003309))
rigi, sting1, ifnphi1, irf7, mavs (type I interferon production (GO:0032606))
sting1, ticam1, mavs, ifih1, rigi (type I interferon signaling pathway (GO:0060337))
atp6v0ca, 192346, atp6v0cb, atp6v1b2a, atp6v1b2b, spns1 (vacuolar acidification (GO:0007035))
dre-mir-9-1, mir126a, ftr82, flt1, etsrp, cemip2, vegfd, vegfaa (vascular endothelial growth factor receptor signaling pathway (GO:0048010))
dre-mir-9-1, mir126a, ldb2a, notch1a, gspt1l, dll4, vegfaa (vascular endothelial growth factor signaling pathway (GO:0038084))
192346, klf6a, nkx2-5, dusp6, klf7a, kcnb1, kcng4b, greb1 (ventricular system development (GO:0021591))
cep83, vangl2, snap25a, nsfa, odad3, ttc8, ndrg4 (vesicle docking (GO:0048278))
get1, ehd1b, adgrg6, stx16, ehd3, cc2d2a, rab8a (vesicle fusion (GO:0006906))
cav1, apol1, fgf4, sox9b, nphs1 (visceral serous pericardium development (GO:0061032))
irx1b, otx2a, otx2b, pax6a, fez1, wnt3, shha (zona limitans intrathalamica formation (GO:0022006))
prkci, msna, cdh2, cdh5, sipa1l3, stx16 (zonula adherens maintenance (GO:0045218))
